Organism: Homo sapiens
Source: Harmonizome dataset COSMIC Cell Line Gene CNV Profiles
Set type: cell line
Association: gene-cell line associations by copy number variation of gene across cell lines
Measurement: copy number variation by microarray

Low copy number (11):
- DOC2B (double C2 domain beta)
- LIAT1 (ligand of ATE1)
- RFLNB (refilin B)
- LOC100506388
- RPH3AL (rabphilin 3A like (without C2 domains))
- MIR548I3 (microRNA 548i-3)
- MIR5007 (microRNA 5007)
- OR2T11 (olfactory receptor family 2 subfamily T member 11)
- OR2T10 (olfactory receptor family 2 subfamily T member 10)
- DMD (dystrophin)
- CNTNAP3B (contactin associated protein family member 3B)

Gene set: SW13
